Organism: Homo sapiens
Source: Harmonizome dataset DisGeNET Gene-Phenotype Associations
Set type: phenotype
Association: gene-phenotype associations curated from genetic association studies
Measurement: genetic association by data aggregation from genome-wide association and other genetic association studies

Genes (253):
NDUFA12, SLC6A5, KIF1B, SOSTDC1, HEY2, APOA2, ZC4H2, APOE, ALPL, REM1, TCTN3, SLC5A7, PET100, TUSC2, MT-ATP6, MECP2, PTF1A, PDHA1, PLAA, CHAT, ZNF423, GDNF, NDUFS1, MYO9A, NALCN,
PAPOLA, LIFR, PCCA, CPT2, RNF125, NDUFA13, INPP5E, NDUFA2, LIAS, PEX13, SLC52A3, KIF5A, LIPT1, AHI1, TCTN2, CD59, SLC5A3, SKI, NDUFAF3, RPGRIP1L, ARL13B, CLCN7, SHBG, ZBED1, AMER1,
ANXA1, HYLS1, ACP3, CSPP1, MT-ND2, SLC12A5, MC4R, IDS, MT-ND6, CHRNE, FAM149B1, PCCB, VAMP1, CNR2, TRPV1, MT-CO3, KCNQ2, MT-ND3, NDUFA9, NDUFS8, CEP41, CAMK2B, NDUFA10, HTR1A, BUB1,
A1BG, KCNK3, GRIN2B, ATP5F1A, ATP1A3, RARS2, LOC105375355, HMGCL, NDUFS4, SLC6A9, ASCL1, AGRN, ATP5F1E, COL13A1, ACY1, ECHS1, PDE6D, COX15, CDK5R1, PLPBP, CTSD, CEP104, LPAR1, CDCA5, MTPAP,
OFD1, ABCA3, ANXA5, SELENBP1, SLC18A3, FOXRED1, MT-ND4, CCHCR1, HNRNPU, SNX10, ASAP2, NDUFV1, EGR2, PDAP1, B9D1, CPLANE1, TCIRG1, TPH2, BGLAP, KIAA0586, NEK1, MT-CO1, CST3, GLUL, IL6,
PCK1, PLCB4, TMEM237, CHIT1, GNAI3, CTH, NDUFAF5, CEBPZ, REG3A, KIAA0753, GPHN, IL12A, SCN2A, EPO, BUB1B, KAT6B, PGAP1, BTD, SLC25A1, FEV, SNAP25, RBM10, ACHE, PIGT, MRPS30,
ARMC9, TRIP12, TMEM138, PTGER3, TMEM231, CEP120, GLRA1, CXXC1, SURF1, GBA1, BRAT1, TSPYL1, COXFA4, SDHA, TMEM107, GCHFR, CEP57, MT-ND5, COMT, TMEM67, PEX5, NLRP3, ARL3, TH, NDUFS7,
MT-CO2, DAO, SYT2, MNAT1, FERMT1, ALG8, MKS1, POMC, MAP6, CRYAB, HSPD1, PRNP, SFTPB, HSPA4, OPA1, KIF7, TOE1, HTRA2, EDN3, NDUFV2, MT-ND1, SLC2A1, NDUFS2, CRP, BCHE,
FCN2, MCCC1, CC2D2A, TMEM216, NDUFS3, SGSM3, MPHOSPH10, SCN4A, NFIX, D2HGDH, ACADSB, FGF12, PHOX2B, CEP290, TRH, NDUFAF2, GABBR2, COLQ, PIBF1, LYST, ASAP1, HSPG2, NDUFB8, NDUFAF6, VCAM1,
MTFMT, DST, SCN5A, NDUFA11, RET, FBN1, NPHP1, PRKAA1, CPAP, HNRNPK, KATNIP, VPS13B, TACO1, TRIP13, AQP4, SCO2, KIF20B, TNFSF11, ACE, SLC19A3, FBP1, KMT2A, TCTN1, NEB, BUB3,
RPS19, SOX9, RAPSN

Set: Apnea
Lack of breathing with no movement of the respiratory muscles and no exchange of air in the lungs. This term refers to a disposition to have recurrent episodes of apnea rather than to a single event. (Human Phenotype Ontology, HP_0002104)
Link: https://www.disgenet.org/browser/0/1/0/C1867468
